POLR2A olfactory bulb mm9
Mus musculus, Enrichr library ENCODE TF ChIP-seq 2015

Set type: target genes near binding peaks of a transcription factor in ChIP experiments
Resource: http://genome.ucsc.edu/ENCODE/downloads.html

Genes (2000):
0610030E20Rik, 1110038B12Rik, 1700003G18Rik, 1700007L15Rik, 1700012D01Rik, 1700105P06Rik, 1810010H24Rik, 1810012K16Rik, 1810021B22Rik, 1810030O07Rik, 1810055G02Rik, 2210408F21Rik, 2300009A05Rik, 2610035D17Rik, 2610318N02Rik, 2810408M09RIK, 2900060B14Rik, 2900097C17RIK, 3110040N11Rik, 4632428C04Rik, 4833420G17Rik, 4930453N24Rik, 4930473A02Rik, 4930515G01Rik, 4933404O12Rik,
4933405D12Rik, 5031439G07Rik, 5730405O15Rik, 5730455P16Rik, 9130401M01Rik, 9530059O14Rik, A230070E04Rik, A330076H08Rik, A330102I10Rik, A730008H23Rik, A830018L16Rik, A930015D03Rik, AA388235, Aacs, Aak1, Aars1, Abca1, Abhd2, Abi3bp, Abraxas1, Abraxas2, Abtb2, Abtb3, Acat1, Acbd3,
Acer3, Acot1, Actg1, Actn1, Actn2, Actr1a, Actr1b, Actr3, Actr3b, Adam22, Adamts17, Adamts1, Adap2, Adarb2, Adat3, Adcy3, Adgra1, Adgrb1, Adh5, Adipor1, Adm, Ado, Adora2b, Adrb2, Adsl,
Adss1, Aff4, Afg3l2, Agbl5, Agl, Ago3, Ahnak, Ahr, Ahsa1, AI316807, AI317395, AI429214, AI464131, Aifm1, AK129341, Ak3, Ak8, Akap5, Akap9, Akirin1, Akirin2, Akr1e1, Aldh3a2, Aldh6a1, Alg3,
Alkbh1, Alkbh2, Alkbh3, Alyref2, Amd1, Amd2, Amdhd2, Amotl2, Amt, Anapc1, Anapc4, Ank, Ankef1, Ankrd10, Ankrd34a, Ankrd37, Ankrd39, Ankrd40, Ankrd54, Ankrd55, Ano3, Ap1s1, Ap1s2, Ap3d1, Ap3m1,
Ap5s1, Apaf1, Apbb3, Apc, Apcdd1, Apeh, Apex2, Api5, Aplp2, Apmap, App, Arcn1, Arel1, Arf3, Arf6, Arfgef2, Por, Arhgap33, Arhgap42, Arl14ep, Armcx4, Arrdc3, Asap2, Ascc2, Asf1b,
Asns, Asnsd1, Asrgl1, Atad2, Atad2b, Atad3a, Atf7, Atf7ip, Atg4b, Atg9a, Atmin, Atox1, Atp11b, Atp1a3, Atp1b1, Atp2a2, Atp5f1b, Atp5mc3, Atp5mj, Atp6v0c, Atp6v0c-ps2, Atp6v0d1, Atp6v1e1, Atp6v1h, Atp7a,
Atp8a1, Atp8a2, Atp8b1, Atrx, Atxn10, Avl9, Avpi1, Axl, Azin1, B2m, B330016D10Rik, Babam2, Bag3, Bahcc1, Baiap2, Bambi, Baz1a, Baz1b, Bbs5, Bbx, BC005764, BC016423, BC017643, BC029722, BC051226,
BC053749, BC096441, Bcdin3d, Bcl2l11, Bcl7c, Bid, Bin3, Bivm, Bloc1s2, Bnip1, Bnip3l, Bod1, Bola1, Bola2, Borcs8, Bphl, Bpnt1, Bpnt2, Brd1, Brd7, Brf2, Brinp2, Brwd1, Btbd10, Btbd8,
Btf3l4, Btg1, C130074G19Rik, C1d, C1qtnf2, C330013E15Rik, C77370, C78339, Ca8, Caap1, Cachd1, Cacna1b, Cacna1i, Cacna2d2, Cacnb4, Cacng1, Cad, Cadm1, Cadm2, Cadps, Calb2, Calm1, Camk1, Camk1d, Camk2a,
Capn7, Capns1, Caprin2, Capza2, Card19, Carmil3, Carnmt1, Casd1, Caskin2, Casp3, Castor2, Cavin1, Cavin3, Cbr1, Cbx1, Cbx4, Cbx5, Cbx7, Cby1, Ccdc107, Ccdc126, Ccdc148, Ccdc160, Ccdc30, Ccdc43,
Ccdc66, Ccdc71, Ccdc71l, Ccn1, Ccnd2, Ccnh, Ccnl1, Ccno, Cd164, Cd40, Cdan1, Cdc25b, Cdc37, Cdc42ep1, Cdc42ep4, Cdh4, Cdk14, Cdk16, Cdk17, Cdk2ap2, Cdkn2aip, Cdo1, Cdr1os, Cdr2, Cdr2l,
Cebpa, Cebpd, Cemip2, Cenatac, Cenpw, Cep164, Cep192, Cep85l, Cep89, Cers2, Cetn2, Cfap20dc, Cfap298, Cfap36, Cfdp1, Cggbp1, Chaserr, Chchd1, Chmp6, Chrm2, Chrm4, Chrna7, Chst1, Chst2, Chsy1,
Chtop, Ciao3, Cib2, Cipc, Cirbp, Cited2, Cited4, Ckb, Cklf, Ckmt1, Cldn34c1, Clec2l, Clgn, Clic1, Clic4, Clip1, Clvs1, Cmtm4, Cmtm5, Cmtm6, Cnbd2, Cnih3, Cnksr3, Cnnm1, Cnnm3,
Cnot8, Cnr1, Cnrip1, Cnst, Cntnap4, Coa3, Cog3, Col25a1, Col4a1, Col4a2, Commd5, Copb1, Copz1, Coro1b, Cox17, Cox7a2l, Cox7c, Cpm, Creb3l2, Creg1, Crhr1, Crim1, Crk, Crnkl1, Crtac1,
Cryl1, Cs, Cse1l, Csrnp2, Csrnp3, Cst3, Cstf1, Ctbs, Cth, Ctnnbip1, Ctnnd1, Ctnnd2, Ctsd, Ctsl, Cxxc5, Cyb5a, Cyp20a1, Cyp4f13, Cyp51, Cyyr1, D130017N08Rik, D17H6S53E, D430019H16Rik, Dact3, Dag1,
Dagla, Daglb, Dcbld2, Dcdc2a, Dchs1, Dclk2, Dctn3, Dcun1d5, Ddit3, Ddit4, Ddx1, Ddx11, Ddx23, Ddx3x, Ddx49, Ddx5, Def6, Degs1, Depdc7, Deptor, Derl1, Desi1, Det1, Dexi, Dgat2,
Dgcr8, Dgkq, Dglucy, Dhdh, Dhrs7, Dhtkd1, Hrh2, Dhx33, Dhx36, Dhx37, Diaph1, Dipk2a, Dlg3, Dlgap4, Dlx1as, Dlx4os, Dlx5, Dmac2, Dmxl2, Dnaja4, Dnajb9, Dnajc13, Dnajc16, Dnajc19, Dnajc2,
Dnajc25, Dnajc28, Dnajc8, Dnmbp, Dnmt3a, Dohh, Donson, Dpf1, Dph1, Dpp8, Dpy19l1, Dpyd, Dpysl5, Drc1, Dsel, Dstyk, Dusp1, Dusp14, Dusp19, Dusp23, Dusp26, Dusp6, Dusp7, Dvl2, Dym,
Dzank1, Ech1, Eda, Edc3, Edc4, Edem3, Eef2k, Eeig1, Eeig2, Efnb1, Egfr, Egr1, Ehmt2, Eid2, Eif1, Eif2ak2, Eif2d, Eif2s3x, Eif3c, Eif3e, Eif3g, Elapor2, Elavl3, Elf1, Elfn1,
Elmod1, Elovl2, Elovl6, Elp4, Emc1, Emc9, Emd, Enc1, Endog, Eno2, Entpd6, Entr1, Entrep3, Eogt, Hlf, Epg5, Ephb3, Ephb4, Ephx1, Epn1, Epn3, Epop, Eprs1, Eral1, Ercc2,
Ern1, Errfi1, Esd, Esyt1, Etaa1, Erf, Etfb, Etnk1, Etv5, Evl, Exoc2, Exosc2, Ext1, Extl1, Ezh1, F730035M05Rik, Fabp5, Fads2, Fads3, Fads6, Fam117a, Fam117b, Fam13b, Fam168a, Fam20b,
Fam220a, Fam229b, Fam241b, Fam32a, Fam3a, Fam3c, Fam43a, Fam76b, Fancm, Far1, Farp1, Fastkd3, Fbh1, Fbrsl1, Fbxl18, Fbxl7, Fbxo22, Fbxo25, Fbxo33, Fbxw9, Fcho1, Fdx1, Fgf12, Fggy, Fhip2b,
Fhl4, Fis1, Fjx1, Fkbp3, Fkbp4, Fkbp5, Flrt3, Flvcr1, Fmnl2, Fnbp1l, Fndc3a, Fndc4, Fndc5, Focad, Fos, Fosb, Fosl1, Foxd1, Foxred1, Fra10ac1, Frat1, Frg1, Frmd6, Frmd8, Frs2,
Fscn1, Ftl1, Fv1, Fxr2, Rufy3, Fyn, Fzd2, Fzd7, Fzr1, G3bp1, Gabarapl1, Gadd45a, Gadd45b, Gadd45g, Galnt9, Gapdh, Garem1, Garem2, Gas1, Gas5, Gatb, Gatm, Gbf1, Gcn1, Gdap2,
Gde1, Rgs16, Gdpgp1, Gem, Gemin6, Gemin7, Gemin8, Gfm1, Gfod1, Gfpt2, Gfra2, Ggct, Ggps1, Ggt5, Gins4, Gipc1, Gjd2, Gk5, Glg1, Gli3, Glo1, Glod4, Glrx3, Glrx5, Gls, Glt1d1,
Gltp, Glul, Gm10033, Gm10778, Gm12669, Gm14023, Gm14634, Gm19710, Gm2518, Gm4532, Gm4925, Gm5124, Gm527, Gm5464, Gm5577, Gm6644, Gm9054, Gmppb, Gna11, Gna12, Gnai2, Gnai3, Gnb1, Gnb1l, Gnb2,
Gnl1, Gnpda2, Gnptg, Golga4, Golph3, Gorab, Gosr1, Got2, Gpatch4, Gpd1, Gphr, Gpi1, Gpr108, Gpr162, Gpr37, Gpr61, Gpr83, Gprasp3, Gprin1, Gpt2, Grcc10, Grem2, Grhl3, Grik2, Grina,
Grip2, Grk3, Grm7, Gsap, Gspt2, Gsta4, Gstcd, Gstp1, Gtf2b, Gtf2h3, Gtf3c6, Gtpbp8, Gucy1a2, Gusb, H1f2, H1f3, H1f4, H1f5, H2-D1, H2-K2, H2-L, H2ac13, H2ac15, H2ac20, H2ac21,
H2ac7, H2ax, H2az1, H2bc11, H2bc14, H2bc22, H2bc27, H2bc4, H2bc8, H3c1, H3c10, H3c11, H3c13, H3c4, H3c6, H4c1, H4c2, H4c3, H4c4, H4c6, H4c9, H6pd, Hacd2, Hadh, Hadha,
Harbi1, Haus1, Haus6, Haus7, Hccs, Hcn3, Hdac1, Hdac2, Hdhd3, Hdhd5, Hebp2, Heca, Hemk1, Herc6, Herpud2, Hes5, Hes6, Hexb, Hexim2, Hey2, Hfm1, Hhex, Hibadh, Hic1, Hic2,
Hif1an, Hinfp, Hint1, Hint2, Hint3, Hira, Hirip3, Hjurp, Hltf, Hmbox1, Hmgxb4, Hnrnph2, Hnrnph3, Hnrnpul1, Hpf1, Hs3st2, Hs3st3a1, Hs3st3b1, Hs6st1, Hsbp1, Hsf1, Hsp90ab1, Hsp90b1, Hspa5, Hspa8,
Htra1, Htt, Hus1, Hyal2, Hycc1, Hykk, Hyls1, Ica1l, Ice2, Icosl, Id1, Id2, Idh3a, Idh3b, Idnk, Ids, Ier2, Ier3, Ier5, Ier5l, Iffo1, Ifitm10, Ifrd1, Ift46, Ift56,
Ift57, Igdcc3, Igfbpl1, Igsf3, Igsf9b, Ikbkb, Il15ra, Il4i1b, Ildr2, Ilf2, Impact, Ina, Ino80, Ino80c, Inpp1, Inpp5a, Inpp5e, Insig1, Ints2, Ints6, Ipo11, Iqsec2, Ireb2, Irf1, Irf8,
Irf9, Itpk1, Itpka, Itpripl1, Jpt1, Jpt2, Kansl2, Kat5, Kat8, Kbtbd6, Kbtbd7, Kcna1, Kcnc1, Kcnh1, Kcnh5, Kcnip2, Kcnip3, Kcnj2, Kcnj3, Kcnj6, Kcnj9, Kcnk5, Kcnq1ot1, Kcnq2, Kctd3,
Kctd6, Kdelr1, Kdm1a, Kdm3a, Khdrbs2, Kif1b, Mpp1, Kif26b, Kif5c, Kifap3, Kin, Kiss1r, Klc2, Klf10, Klf15, Klf2, Klf9, Klhdc8a, Klhdc9, Klhl11, Klhl12, Klhl26, Klhl29, Klhl32, Klhl36,
Kpna1, Kras, Krt222, Ky, L3mbtl2, Lactb2, Lama4, Lamp2, Lasp1, Lbh, Lemd2, Lemd3, Leo1, Leprot, Letm1, Letm2, Lfng, Lgmn, Lgr4, Lgr5, Lgr6, Lhx1, Limk1, Lin52, Lin7b,
Lin9, Lingo3, Lix1l, Lman2l, Lmbrd1, Lmtk2, Lonp1, Lpcat2, Lpin1, Lratd1, Lrch2, Lrig1, Lrp8, Lrpap1, Lrrc14, Lrrc20, Lrrc41, Lrrc47, Lrrc7, Lrrc8a, Lrrc8c, Lsm12, Lsm14b, Lxn, Lypla2,
Lyrm2, Lysmd2, Lysmd3, Lztfl1, Lzts3, Macroh2a1, Mad1l1, Mad2l1bp, Maea, Mafb, Mafg, Magohb, Malat1, Malsu1, Manf, Maoa, Map1s, Map2, Map2k1, Map2k3, Map2k5, Map3k14, Map3k8, Map4k2, Map7d1,
Mapk1ip1l, Mapk6, Mapk8, Mapk8ip1, MARC2, Marchf1, Marchf11, Marchf3, Marcks, Mat2a, Matk, Mbnl2, Mcat, Mcm6, Mcmbp, Mcrip2, Mcts2, Me2, Mea1, Mecp2, Mecr, Med11, Med12, Med17, Med18,
Med25, Med27, Med4, Mef2d, Meg3, Metap1, Mettl14, Mettl18, Mettl21a, Mettl22, Mettl5, Mettl9, Mff, Mfsd2a, Miat, Mib1, Micu1, Mideas, Midn, Mink1, Mir1306, Mir3960, Mir484, Mir5122, Mir5126,
Mir5131, Mir5133, Miso1, Mknk1, Mlxip, Mmab, Mmadhc, Mmgt1, Mmp14, Mmp15, Mmp17, Mnat1, Mpdz, Pfn2, Mphosph10, Mphosph6, Mplkip, Mpp7, Mpv17, Mpv17l2, Mpzl3, Mreg, Mrm3, Mroh5, Mrpl12,
Mrpl16, Mrpl32, Mrpl42, Mrpl49, Mrps12, Mrps14, Mrps26, Mrps30, Mrps35, Mrps6, Mrps7, Msi2, Msmo1, Mt2, Mtcl1, Mtcp1, Mtf1, Mtmr12, Mtr, Mtss1, Mtss2, Mturn, Mtus2, Mycbp2, Mycn,
Myl12b, Myl6, Mylip, Myo10, Myo19, Myo5a, Mzt2, Naa16, Naa30, Nabp1, Nabp2, Nacc1, Nacc2, Nagpa, Nanos1, Nap1l4, Napa, Napg, Nbea, Nceh1, Ncln, Ncoa5, Ncs1, Nde1, Ndfip1,
Ndrg1, Ndrg2, Ndufa3, Ndufa8, Ndufa9, Ndufab1, Ndufaf1, Ndufb4, Ndufb6, Ndufb8, Ndufs6, Ndufv2, Nebl, Nefl, Nek1, Nelfa, Neurl1b, Nfatc1, Nfs1, Nfxl1, Ngly1, Ngrn, Nherf1, Nhsl2, Nipal4,
Nipsnap1, Nkapl, Nkd2, Nkx3-1, Nle1, Nlk, Nmd3, Nme2, Nme4, Nmrk1, Nmt1, Nmt2, Nnat, Noazfp, Nog, Arc, Nop10, Nop58, Notch1, Notch2, Npas2, Npas4, Nprl3, Nptx2, Nptxr,
Npy, Nr1d1, Nr1h2, Nr4a1, Nrbf2, Nrbp1, Nrgn, Nrip1, Nrip3, Nrsn1, Nrsn2, Nsfl1c, Nsmaf, Nt5c1a, Nt5c3b, Nt5dc1, Nt5e, Ntaq1, Ntsr1, Nubpl, Nudt4, Nudt6, Nufip2, Nup188, Nup205,
Nup43, Nup50, Nup58, Nup62, Nup98, Nvl, Nxpe3, Nyap2, Oaz1, Oaz1-ps, Obi1, Ofd1, Olfml2b, Oma1, Ophn1, Opn3, Oprd1, Oprm1, Id3, Orai1, Orai2, Orc5, Os9, Osbp, Osbpl1a,
Osbpl2, Osbpl7, Osgepl1, Ostm1, Otud3, Otud5, Ovca2, Oxr1, P2ry1, Pa2g4, Pabir2, Pabpc1, Pabpn1, Pacc1, Pacrgl, Paf1, Paip2, Pak2, Palm, Pank2, Paqr3, Paqr6, Paqr8, Paqr9, Parg,
Parm1, Parp2, Paxbp1, Pbx4, Pbxip1, Pcdh10, Pcdh17, Pcdh19, Pcdh8, Pcdh9, Pcdhgc5, Pcf11, Pcgf3, Pcgf6, Pcna, Pcnx2, Pcsk5, Pcyt2, Pde2a, Pde6d, Pde7a, Pdha1, Pdia5, Pdia6, Pdss1,
Pdzd11, Pear1, Peg3, Pelo, Pfdn2, Pfkfb3, Pfkp, Pgap6, Pgrmc1, Pheta1, Phf12, Phf14, Phldb1, Phlpp1, Phlpp2, Phtf1os, Phyhipl, Pias4, Piezo1, Pigbos1, Pigu, Pik3c3, Pikfyve, Pim2, Pin1,
Pip5k1a, Pisd, Pitpnc1, Pkd2l2, Pkdrej, Plagl2, Plat, Plcg1, Plcl1, Plekha1, Plekha5, Plekhb2, Plekhh1, Plekhh3, Plekhm1, Plekho2, Plk1, Plk2, Plk3, Plk4, Plpp4, Plpp7, Plxna2, Plxna3, Plxna4,
Pmepa1, Pml, Pmpcb, Pnldc1, Pnpla3, Pnpt1, Poglut1, Polb, Poldip2, Polg2, Polh, Polm, Polr1f, Polr1h, Polr2e, Polr2f, Polr2i, Polr2l, Pou3f4, Ppa1, Ppdpf, Ppfia4, Ppm1e, Ppm1l, Ppme1,
Ppp1r13b, Ppp1r1a, Ppp1r1b, Ppp1r2, Ppp1r3c, Ppp1r7, Ppp2cb, Ppp3cb, Ppp4c, Ppp4r2, Ppp4r4, Ppp6r1, Ppt1, Pramel12, Prdm1, Prdm5, Prdx2, Prdx4, Prep, Prkab1, Prkaca, Prkag1, Prkca, Prkcsh, Prmt7,
Prorp, Prorsd1, Proser1, Prpf18, Prpf40a, Prps1, Prr14l, Prrc1, Prrc2b, Prxl2a, Prxl2b, Psip1, Pskh1, Psma4, Psma5, Psmc5, Psmd12, Psmd4, Psmd6, Psme3, Psme4, Psmg1, Psmg3, Pspc1, Pstk,
Ptgfrn, Ptgr3, Ptma, Ptms, Ptpa, Ptpdc1, Ptpn3, Ptpn6, Lars1, Ptprg, Ptprm, Ptpro, Pts, Pus7, Pxn, Pygb, Pygm, Qpctl, Qtrt1, R3hcc1, R3hdm4, Rab11fip4, Rab21, Rab26os, Rab29,
Rab37, Rab39b, Rab3gap2, Rab3ip, Rab43, Rabggtb, Rabl6, Rack1, Rad21, Rad51ap2, Rad9b, Raf1, Ramacl, Ramp2, Rap1a, Rap1b, Rap2c, Raph1, Rars2, Rasa2, Rasa3, Rasd1, Rasgrp1, Rasl11a, Rasl11b,
Rassf10, Rassf3, Rb1, Rbak, Rbfa, Rbm12b2, Rbm15b, Rbm17, Rbsn, Rcan1, Rce1, Rdh14, Rer1, Rev3l, Rex1bd, Rfc5, Rfwd3, Rgcc, Rgs12, Rgs2, Rgs4, Rhbdd3, Rhbdl1, Rhbdl3, Rhno1,
Rhob, Rhpn1, Rint1, Ripk2, Rmi2, Rnaseh2b, Rnd1, Rnd3, Rnf111, Rnf121, Rnf135, Zfp36, Rnf144a, Rnf149, Rnf169, Rnf214, Rnf217, Rnf31, Rnf5, Rnu11, Rogdi, Rpap3, Rpe, Rpgr, Rpia,
Rpl11, Rpl22, Rpl22l1, Rpl28, Rpl34, Rpl34-ps1, Rpl37rt, Rpl4, Rpl7a, Rpl7l1, Rpp25l, Rps13, Rps17, Rps18, Rps6ka5, Rps6kb2, Rps9, Rptoros, Rrp12, Rrp36, Rsrc1, Rsu1, Rtcb, Rtel1, Rtl8b,
Runx1t1, Rwdd3, S100a13, Sack1d, Sacm1l, Sae1, Samd12, Samd14, Samd4, Samtor, Sap18, Sap18b, Sap30l, Sarm1, Sars1, Sbk1, Scaf4, Scamp1, Scamp4, Scfd1, Scn1b, Scyl2, Sdc4, Sdhaf3, Sdhc,
Sec11c, Sec14l2, Sec61a1, Sec61a2, Sel1l, Selenoo, Sema4a, Sema4d, Sema6a, Sema6b, Sema7a, Senp2, Sepsecs, Septin11, Serf1, Serinc5, Serpini1, Sertad1, Sertad2, Sesn2, Sesn3, Setd1b, Setd6, Setdb2, Sez6,
Sf3a1, Sap130, Sfn, Sfrp1, Sfxn4, Sgip1, Sh2b2, Sh2b3, Sh3bgrl, Sh3bgrl2, Sh3bp1, Sh3bp5, Sh3gl3, Sh3yl1, Shank1, Shcbp1l, Shisa4, Shisa5, Shld2, Shq1, Sidt2, Sigmar1, Simc1, Sirt4, Skil,
Skp1, Slain1, Slbp, Slc12a2, Slc13a3, Slc15a4, Slc16a1, Slc16a10, Slc1a1, Slc1a4, Slc22a23, Slc22a5, Slc25a12, Slc25a17, Slc25a3, Slc25a4, Slc25a42, Slc25a46, Slc25a5, Slc25a53, Slc27a4, Slc29a3, Slc30a1, Slc33a2, Slc35b1,
Slc35e1, Slc35e3, Slc35f4, Slc36a1, Slc38a2, Sat2, Slc49a4, Slc5a3, Slc6a11, Slc7a4, Slc7a5, Slc8a3, Slc9a1, Slc9a7, Slco5a1, Slirp, Sltm, Smad1, Smad4, Smarcad1, Smchd1, Smim30, Smoc1, Smpd2, Smpd3, Smug1,
Smyd3, Snai2, Snap47, Snap91, Snapc2, Snapin, Snhg12, Snhg16, Snhg17, Snhg5, Snhg7, Snhg8, Snord104, Snph, Snrnp27, Snrnp70, Snrpb2, Snu13, Snw1, Snx17, Snx27, Sobp, Socs1, Socs5, Sod1,
Sos2, Sox11, Sox18, Sox21, Sox4, Sox8, Sp7, Sp9, Spag8, Specc1, Sphkap, Spire2, Spns2, Spock1, Spr, Sprn, Spry1, Spryd4, Spsb1, Sptlc2, Sqle, Sqstm1, Src, Srek1ip1, Srf,
Srfbp1, Srgap3, Srprb, Srrm4, Srsf2, Srsf3, Srsf7, Ss18l2, Ssbp3, Sspn, Ssr2, Ssr3, Ssrp1, St13, St3gal4, St8sia4, Stam, Stard3nl, Stard4, Stard5, Stat2, Stat6, Stk35, Stk39, Strn,
Stt3a, Stx1a, Stx7, Stx8, Stxbp2, Styx, Sub1, Sult4a1, Sumf1, Sumf2, Sumo3, Supt5, Supv3l1, Surf6, Suz12, Sv2a, Syf2, Syn1, Syngr3, Synj1, Synj2bp, Synm, Synpo, Synrg, Syt10,
Syt13, Syt14, Syt7, Tab3, Taco1, Tada2a, Tada2b, Taf15, Taf2, Taf4b, Taf5, Taf5l, Taf6, Tap2, Tarbp1, Tasor, Tatdn3, TAZ, Tbc1d13, Tbc1d19, Tbcb, Tbcel, Tcaf1, Tcea2, Tceal8,
Tcf12, Tcp11l2, Tcta, Tctn3, Tdrkh, Tead1, Tefm, Terc, Terf1, Terf2, Tex10, Tex2, Tex22, Tex26, Tex30, Tfb1m, Tgfbr1, Tgoln2, Thada, Them6, Thoc1, Thoc3, Thoc5, Thoc7, Thra,
Tigd3, Timm29, Timm50, Tiparp, Tle2, Tm2d1, Tma16, Tmbim4, Tmc7, Tmed1, Tmed2, Tmed4, Tmeff2, Tmem128, Tmem130, Tmem132b, Tmem150a, Tmem179b, Tmem201, Tmem209, Tmem214, Tmem229b, Tmem240, Tmem242, Tmem38a,
Tmem41b, Tmem64, Tmem70, Tmf1, Tmt1a, Tmx2, Tnfrsf12a, Tnfsf12, Tnks, Tnpo3, Tob1, Tomm22, Tomm34, Tomm5, Top2b, Tor1b, Tpcn1, Tpd52l2, Tpm1, Tpm4, Tradd, Traf5, Trappc12, Trappc2b, Trappc2l,
Trappc3, Trim24, Trim25, Trim45, Trio, Trnau1ap, Trp53i11, Trp53i13, Trpm3, Tsn, Tspan14, Tspan15, Tspan33, Tsr2, Ttbk1, Ttc1, Ttc9b, Tti2, Ttll4, Tuba1a, Tuba4a, Tubb2a, Tubb2b, Tubb3, Tubgcp3,
Tufm, Twf1, Txndc5, Uap1l1, Uba2, Ubap2l, Ube2h, Ube2o, Ube2q2, Ube2s, Ubfd1, Uba52, Ubl4a, Ubl5, Ubn2, Ubqln2, Ubr2, Ubxn2a, Ubxn6, Ubxn7, Ufsp2, Uggt2, Uhmk1, Uhrf2, Ulk2,
Unc13a, Unc13b, Uqcc2, Uqcr10, Uri1, Uso1, Usp10, Usp13, Usp3, Usp33, Ust, Utp11, Uvrag, Uxs1, Vapb, Vasp, Vat1, Vcf2, Vcl, Vcpip1, Vdac2, Vegfa, Vezt, Vgf, Vkorc1,
Vopp1, Vps28, Vps33b, Vps35, Vps53, Vstm2l, Vta1, Wac, Wapl, Wasf2, Wbp1l, Wbp2, Wdr1, Wdr26, Wdr44, Wdr6, Wdr7, Wdr73, Wdr74, Wdr75, Whrn, Wipi2, Wnk1, Xab2, Xpo1,
Xpo6, Yju2b, Ythdf1, Zbed3, Zbed5-ps, Zbtb14, Zbtb42, Zc3h11a, Zc3h15, Zc3h3, Zc3hc1, Zcchc10, Zcchc14, Zcchc4, Zcchc9, Zdhhc18, Zdhhc20, Zdhhc8, Zfand4, Zfp108, Zfp109, Zfp146, Zfp2, Zfp267, Zfp27,
Zfp275, Zfp324, Zfp326, Zfp329, Zfp369, Zfp36l1, Zfp36l2, Zfp385a, Zfp395, Zfp426, Zfp451, Zfp454, Zfp512, Zfp52, Zfp60, Zfp655, Zfp672, Zfp697, Zfp704, Zfp709, Zfp747, Zfp764, Zfp786, Zfp810, Zfp874b,
Zfp9, Zfp935, Zfp939, Zfp940, Zfp948, Zfp964, Zfpm2, Zfr, Zfyve16, Zfyve26, Zfyve28, Zic1, Zkscan2, Zmat1, Zmat4, Zmym1, Zmynd8, Znhit3, Znrd2, Zswim3, Zswim5, Zswim6, Zwint
